# Gpr137b

Organism: Mus musculus
Source: miEAA, NPInter mature

microRNAs (13):
mmu-miR-98-5p, mmu-miR-1199-5p, mmu-miR-1224-5p, mmu-miR-124-3p, mmu-miR-742-3p, mmu-miR-350-3p, mmu-miR-294-3p, mmu-miR-196a-5p, mmu-miR-496a-3p, mmu-miR-196b-5p, mmu-miR-205-5p, mmu-miR-1961, mmu-miR-676-3p
